Organism: Homo sapiens
Source: Harmonizome dataset GO Biological Process Annotations 2015
Set type: biological process

Genes (9):
- EHMT1 (euchromatic histone lysine methyltransferase 1)
- EHMT2 (euchromatic histone lysine methyltransferase 2)
- KDM3A (lysine demethylase 3A)
- SETD3 (SET domain containing 3, actin N3(tau)-histidine methyltransferase)
- SETD7 (SET domain containing 7, histone lysine methyltransferase)
- SETMAR (SET and mariner transposase domain methyltransferase)
- SMYD2 (SET and MYND domain containing 2)
- SUV39H1 (SUV39H1 histone lysine methyltransferase)
- SUV39H2 (SUV39H2 histone lysine methyltransferase)

Gene set: peptidyl-lysine dimethylation
The methylation of peptidyl-lysine to form peptidyl-N6,N6-dimethyl-L-lysine. (Gene Ontology, GO_0018027)
Link: http://amigo.geneontology.org/amigo/term/GO:0018027
